regulation of smooth muscle contraction
Xenopus tropicalis, Gene Ontology annotations

Any process that modulates the frequency, rate or extent of smooth muscle contraction.

Identifier: GO:0006940
Parent terms: is a regulation of muscle contraction
Regulates: regulates smooth muscle contraction
Child terms with annotated genes: positive regulation of smooth muscle contraction (5); regulation of uterine smooth muscle contraction (1)
Aspect: biological process
Evidence codes: IBA biological aspect of ancestor; IEA electronic annotation

Genes annotated directly (5):
- adra2c (adrenoceptor alpha 2C): acts upstream of or within, IEA
- adrb2 (adrenoceptor beta 2): acts upstream of or within, IEA
- chrm2 (cholinergic receptor, muscarinic 2): involved in, IBA
- chrm3 (cholinergic receptor, muscarinic 3): involved in, IBA
- nmu (neuromedin U): acts upstream of or within, IEA

Further genes annotated to more specific terms (4):
edn1, edn2, edn3, setd3
